Organism: Mus musculus
Source: miEAA, miRPathDB GO Biological process mature

microRNAs (11):
mmu-miR-133a-3p, mmu-miR-133b-3p, mmu-miR-135a-5p, mmu-miR-135b-5p, mmu-miR-23a-3p, mmu-miR-23b-3p, mmu-miR-449b, mmu-miR-449c-5p, mmu-miR-511-5p, mmu-miR-532-5p, mmu-miR-582-5p

microRNA set: bone development
